# Ascl2 (achaete-scute family bHLH transcription factor 2)

Organism: Mus musculus
Source: DoRothEA, low-confidence levels D and E
Confidence scale: A (highest, curated) to E (lowest, predicted from motifs or co-expression)

Confidence E, positive mode of regulation (475):
2310011J03Rik, 4933405L10Rik, Abca7, Acer2, Ache, Acrbp, Actl10, Adad2, Adam33, Adap1, Adap2, Adarb1, Adck5, Add1, Adgrg5, Adora2b, Adpgk, Aif1, Aifm3, Aldh1a1, Aldh1a7, Aldh3b1, Amdhd2, Amn, Angptl6,
Ankrd34b, Ano9, Aoc2, Ap1g2, Ap1s1, Ap2m1, Aph1a, Apobr, Arhgap24, Arhgap27, Arhgap4, Arhgap45, Arhgdib, Arhgef10l, Arhgef19, Arl5b, Armc7, Armh4, Arrdc1, Artn, Astl, Atp6v1g1, Batf, BC055324, Bcam,
Bcl11a, Bcl11b, Bin2, Blm, Blnk, Borcs6, Bpifb3, Bri3bp, Btk, C2, Cacna1h, Calhm6, Camsap3, Capn1, Capn15, Card9, Carmil2, Carmil3, Catsperq, Cbx2, Cbx4, Ccdc137, Ccdc61, Ccdc88b, Ccdc88c,
Ccl7, Ccndbp1, Ccser1, Cd2, Cd244a, Cd248, Cd300a, Cd33, Cda, Cdc14a, Cdhr1, Cdt1, Cfap263, Cfb, Cgref1, Chd9, Chek1, Chmp4c, Chpf, Cidec, Cimap2, Ciz1, Clip1, Clip4, Cln3,
Cln6, Clta, Cmc1, Cmss1, Cmtm5, Cnga3, Cnot6, Cntn3, Comtd1, Coro1a, Coro2a, Cpxcr1, Csf1r, Csrp1, Ctnna2, Ctsd, Ctsg, Cx3cr1, Cyb561d1, Cyba, Cyp2w1, Cyp46a1, D630039A03Rik, Dact1, Dapp1,
Daxx, Dclk1, Def6, Def8, Degs2, Dennd1c, Dennd2d, Dennd4a, Dnah9, Dnmt3b, Dnmt3c, Dok2, Dusp16, Dydc2, Efna3, Efna4, Elfn1, Elmo3, Emc1, Eml2, Ephb2, Ephb3, Erbb2, Erbb3, Exo1,
Fa2h, Faap100, Fahd2a, Fam110a, Fam13a, Fam78a, Fam98c, Fbxl19, Fbxl8, Fcho1, Fermt1, Ffar4, Fgd2, Fgd3, Fgf1, Fgfr4, Filip1l, Fmr1nb, Fn3k, Fndc10, Fntb, Foxh1, Foxj1, Frat1, Furin,
Fxyd3, Gaa, Gal3st4, Gapt, Gata3, Gbp5, Ghr, Gimap3, Gimap5, Gins2, Glmp, Gmip, Gon7, Gpr160, Gpsm3, Gpx1, Gramd2a, Grip1, Grm7, Grn, Grtp1, Gstk1, Gstt2, Gzma, Gzmm,
Hcst, Hdac10, Hepacam2, Hmgb1, Hnf1b, Igtp, Ikbke, Ikzf1, Il10ra, Il11ra1, Il11ra2, Il12rb1, Il17rd, Il17re, Il18, Il27ra, Ildr1, Inf2, Inka1, Ipo13, Iqsec3, Irf5, Irf8, Irgm1, Irgm2,
Irx4, Itgal, Itgb1bp2, Itgb2, Itgb7, Jag2, Kazn, Kcne3, Kcnn4, Kcnq1, Khk, Kif12, Kif7, Klhl21, Klk13, Krtcap3, Lama2, Lamtor4, Ldlrap1, Lingo1, Lmntd2, Lmtk3, Lpar2, Lpar5, Lpcat4,
Lrrc45, Lsp1, Lsr, Lst1, Ltb, Ltbp4, Ly86, Lyl1, Man1a2, Map4k4, Mark2, Matk, Mcee, Mcf2l, Mdga2, Metrn, Mif4gd, Mpdz, Mphosph10, Mroh6, Muc5b, Mug1, Mug2, Mycl, Myo1f,
Myo5a, Nadk2, Nagpa, Nbeal2, Ncf4, Nckap1l, Necab2, Nek1, Nek8, Nfkbid, Nherf1, Nin, Nod2, Npepl1, Nsd1, Nt5dc1, Ntaq1, Nudt14, Nudt16l1, Nup210, Oas1a, Oas1b, Oas1c, Oas1d, Oas1e,
Oas1f, Oas1g, Oas1h, Oas2, Or10p1, Or2d2, Or2d2b, Osbpl7, Oscar, Otud6b, Ovgp1, P2rx5, P2rx7, Pak1, Paqr4, Parp3, Parvg, Pask, Pcp2, Peg12, Phex, Pigq, Pim3, Plcb2, Plch2,
Plek2, Pmfbp1, Pou2af1, Pou6f1, Ppfia3, Ppp1r16a, Prdx5, Prss36, Prxl2b, Psd4, Psmd2, Pstpip1, Ptk2b, Ptk7, Ptpn18, Ptpn6, Pycard, Pym1, Rab26, Rab43, Rabgap1l, Rac2, Rarg, Rasal3, Rbbp8nl,
Reep4, Rgs10, Rgs14, Rilpl2, Rnaset2a, Rnaset2b, Rnf43, Rnpep, Rps6ka1, Rps6ka2, Rtn4r, Rtp4, Rusc1, S1pr5, Samd10, Samd13, Sapcd2, Sash3, Sbk1, Scmh1, Sdc1, Selplg, Sh2d3c, Sh2d4a, Sh3bp1,
Siglecf, Siglech, Sla2, Slc15a3, Slc16a5, Slc24a5, Slc37a2, Slc37a4, Slc41a1, Slc44a1, Slc46a3, Slc66a3, Slc67a1, Slc68a1, Smc5, Snai3, Snx16, Sowahd, Spata20, Spata31g1, Spi1, Spint1, Spn, Srgap3, Srm,
Ssu2, St14, St3gal5, Stpg1, Stxbp2, Sufu, Syce1l, Syk, Sytl1, Sytl3, Taf10, Tbc1d2, Tbc1d8, Tbx2, Tcf20, Tdp1, Tedc1, Tedc2, Tep1, Tesmin, Tex264, Them6, Tkfc, Tma7, Tmc8,
Tmem102, Tmem160, Tmem201, Tmem79, Tmigd3, Tmod1, Tmsb10, Tnc, Tnfrsf18, Tnk1, Tradd, Trappc6a, Trim14, Troap, Trpm2, Trpv4, Tspan14, Ttc22, Ttn, Tyrobp, Tysnd1, Unc93b1, Usp36, Usp4, Vamp8,
Vav3, Vill, Vps16, Was, Wdr89, Wiz, Wnt10a, Wnt4, Wscd1, Wtap, Wwp2, Ydjc, Yrdc, Ywhah, Zdhhc12, Zdhhc17, Zdhhc2, Zfp296, Zfp518a, Zfp668, Zfp688, Zfp957, Zmym4, Zscan26, Zwint
